DisGeNET Gene-Disease Associations
Organism: Homo sapiens
Source: Harmonizome
Gene-disease associations sourced from curated repositories, GWAS catalogues, animal models and the scientific literature

Infective Arthritis Of Shoulder Region: CD4
Metastatic Malignant Germ Cell Tumor: AFP
Malignant Syndrome Nos: MET
Macrothrombocytopenia And Progressive Sensorineural Deafness: MYH9
Childhood Central Nervous System Neoplasm: DLG3, SMARCB1
Potassium Retention: XYLT2
Neonatal Late-Onset Sepsis: CRP, CXCL12, CXCR4, DDT
Tubular Breast Carcinoma: CDH13, ESR1
Chromosome 1P36 Deletion Syndrome: CASZ1, GABRD, KCNAB2, PRDM16, RERE, SKI
Apolipoprotein C-Iii Deficiency: APOC3
Aldosterone-Producing Adrenal Cortex Adenoma: ATP1A1, ATP2B3
Pancreatic Cancer, Adult: AHR
Capillary-Venous Malformation: KRIT1
Infection Of Amniotic Cavity: IL1A, TEK
Dejerine-Sottas Neuropathy, Autosomal Dominant: EGR2
Tyrosine Kinase 2 Deficiency: IL6, TYK2
Prosopagnosia, Hereditary: OXTR
Recurrent Lung Non-Squamous Non-Small Cell Carcinoma: EGFR
Anatomical Narrow Angle Glaucoma: ALKBH1, IFNG, IL2, IL6, TNF
Male Germ Cell Tumor, Somatic: BCL10
Al Kaissi Syndrome: CDK10
Gastrointestinal Tract Adenoma: TFF3, TP53
Ocular Discomfort: IFNG, IL10, IL4, NGF
High Grade T-Cell Lymphoma: BCR
Bilateral Glaucoma: CA12, CYP1B1, SLC4A4
Metopic Suture Patent To Nasal Root: SETBP1
  The frontal suture divides the two halves of the frontal bone in infants and usually fuses by the age of six years. The suture runs from the bregma (the point on the skull at which the coronal suture is intersected perpendicularly by the sagittal suture) to the nasion or nasal root. This term applies if the suture is widely patent from bregma to nasal root. (Human Phenotype Ontology, HP_0005495)
Chronic Obstructive Pulmonary Disease Exacerbation: CRP, MUC1, SIGLEC14
Monomorphic Post-Transplant Lymphoproliferative Disorder: CD274, TNFRSF8, TP53
Arterial Calcification: ABCC6, ENPP1
  Pathological deposition of calcium salts in one or more arteries. (Human Phenotype Ontology, HP_0003207)
Peripheral Artery Dissection: FBN1
